Disease: neurodevelopmental disorder with dysmorphic facies and variable seizures
Species: Homo sapiens
Database: GenCC gene-disease validity submissions
Identifier: MONDO:0031011

Genes (1):
- EMC10 (ER membrane protein complex subunit 10): definitive (autosomal recessive, Ambry Genetics); strong (autosomal recessive, Labcorp Genetics (formerly Invitae)) PMID:29884787 PMID:32869858; strong (autosomal recessive, PanelApp Australia) PMID:32869858
